# vitamin A import into cell

Organism: Sus scrofa
Source: Gene Ontology annotations
Aspect: biological process
Evidence codes: IBA biological aspect of ancestor

The directed movement of vitamin A from outside of a cell, across the plasma membrane and into the cytosol. Vitamin A is any of several retinoid derivatives of beta-carotene, primarily retinol, retinal, or retinoic acid.

Genes annotated directly (1):
- LOC102168060: involved in, IBA

Identifier: GO:0071939
Synonyms: vitamin A uptake
Parent terms: is a vitamin transmembrane transport; is a vitamin A transport; is a import into cell; is a lipid import into cell
